Relations of Homo sapiens SSR2 in curated interaction databases, through Pathway Commons

SSR2 interacts with AFG2A (BioGRID) [PMID 33961781]; AP3M1 (BioGRID) [PMID 33961781]; APEX1 (BioGRID) [PMID 28986522]; ATP1A1 (BioGRID) [PMID 26344197]; ATP1A3 (BioGRID) [PMID 33961781]; BTAF1 (IntAct/BioGRID) [PMID 30021884]; DYNC2LI1 (BioGRID) [PMID 33961781]; ERCC2 (BioGRID) [PMID 33961781]; ERF (BioGRID) [PMID 33961781]; EVI5L (BioGRID) [PMID 33961781]; FAM91A1 (BioGRID) [PMID 33961781]; GLS (BioGRID) [PMID 33961781]; GPD1L (BioGRID) [PMID 33961781]; GUF1 (BioGRID) [PMID 33961781]; HBA1 (BioGRID) [PMID 33961781]; HBA2 (BioGRID) [PMID 33961781]; HEATR6 (BioGRID) [PMID 33961781]; HEMK1 (BioGRID) [PMID 33961781]; HNF4A (BIND) [PMID 14988562]; INTS1 (BioGRID) [PMID 33961781]; INTS12 (BioGRID) [PMID 33961781]; INTS4 (BioGRID) [PMID 33961781]; MCM9 (BioGRID) [PMID 33961781]; MDN1 (BioGRID) [PMID 33961781]; NEK4 (BioGRID) [PMID 33961781].
SSR2 interacts with NXF1 (BioGRID) [PMID 22658674]; PDK1 (BioGRID) [PMID 33961781]; PEX1 (BioGRID) [PMID 33961781]; PPTC7 (BioGRID) [PMID 33961781]; RHOBTB3 (BioGRID) [PMID 33961781]; RPN1 (BioGRID) [PMID 26344197]; SEC61B (IntAct/DIP) [PMID 18724357]; SRPRA (BioGRID/HPRD) [PMID 3021779]; SSR1 (BioGRID/HPRD) [PMID 7916687, 33961781]; SSR3 (IntAct/BioGRID/HPRD) [PMID 7916687, 30021884]; SSR4 (BioGRID/HPRD) [PMID 7916687, 33961781]; STING1 (IntAct/DIP) [PMID 18724357]; TGOLN2 (BioGRID) [PMID 35696571]; TMEM39B (BioGRID) [PMID 33961781]; TTC28 (BioGRID) [PMID 33961781]; TUBA1A (BioGRID) [PMID 33961781]; TUBA1C (BioGRID) [PMID 33961781]; TUBA4A (BioGRID) [PMID 33961781]; TUBB2A (BioGRID) [PMID 33961781]; TUBB3 (BioGRID) [PMID 33961781]; TUBB4B (BioGRID) [PMID 33961781]; TUBGCP2 (BioGRID) [PMID 33961781]; UQCRC2 (BioGRID) [PMID 26344197].
SSR2 is in a complex with SSR1 (IntAct) [PMID 14681455, 28218252, 36697828]; SSR3 (IntAct) [PMID 14681455, 28218252, 36697828]; SSR4 (IntAct) [PMID 14681455, 28218252, 36697828].